Organism: Saccharomyces cerevisiae S288C
Source: Gene Ontology annotations
Aspect: biological process
Evidence codes: IDA direct assay; IGI genetic interaction; IMP mutant phenotype

Genes annotated directly (4):
- SRV2 (adenylate cyclase-binding protein): involved in, IMP PMID:30639852
- ARF1 (Arf family GTPase ARF1): acts upstream of or within, IGI with ARF2 PMID:37400497
- MDV1 (Mdv1p): involved in, IDA PMID:23530241
- FIS1 (Fis1p): involved in, IDA PMID:23530241

GO term: positive regulation of mitochondrial fission
Any process that increases the rate, frequency or extent of mitochondrial fission. Mitochondrial fission is the division of a mitochondrion within a cell to form two or more separate mitochondrial compartments.
Identifier: GO:0090141
Synonyms: positive regulation of mitochondrial division
Parent terms: is a positive regulation of organelle organization; is a positive regulation of developmental process; is a regulation of mitochondrial fission
Regulates: positively regulates mitochondrial fission
